copper-dependent protein binding
Macaca mulatta, Gene Ontology annotations

Binding to a protein or protein complex, in the presence of copper.

Identifier: GO:0032767
Parent terms: is a protein binding
Aspect: molecular function
Evidence codes: IEA electronic annotation

Genes annotated directly (2):
- ATOX1 (antioxidant 1 copper chaperone): enables, IEA
- ATP7A (ATPase copper transporting alpha): enables, IEA
